microRNA set: hsa circ 0072309
Species: Homo sapiens
Database: miEAA, NPInter precursor

microRNAs (1):
hsa-mir-492
